GO term: extracellular matrix structural constituent
Species: Gallus gallus
Database: Gene Ontology annotations
Description: The action of a molecule that contributes to the structural integrity of the extracellular matrix.
Identifier: GO:0005201
Parent terms: is a structural molecule activity
Child terms with annotated genes: extracellular matrix structural constituent conferring tensile strength (31); extracellular matrix constituent conferring elasticity (1); structural constituent of egg coat (5); structural constituent of synapse-associated extracellular matrix (4)
Aspect: molecular function
Evidence codes: EXP inferred from experiment; IBA biological aspect of ancestor; IEA electronic annotation; ISS sequence or structural similarity; NAS non-traceable author statement

Genes annotated directly (1):
- LAMB1 (laminin subunit beta 1): enables, IEA; ISS

Genes annotated directly: enables, IBA; IEA (5):
DPT, FBN1, LAMA1, TECTA, TECTB

Genes annotated directly: enables, IEA (19):
- COL11A1 (collagen type XI alpha 1 chain)
- COL1A1 (collagen type I alpha 1 chain)
- COL1A2 (collagen type I alpha 2 chain)
- COL1A4 (collagen type I alpha 4 chain)
- COL24A1 (collagen type XXIV alpha 1 chain)
- COL27A1 (collagen type XXVII alpha 1 chain)
- COL2A1 (collagen type II alpha 1 chain)
- COL3A1 (collagen type III alpha 1 chain)
- COL4A1 (collagen type IV alpha 1 chain)
- COL4A2 (collagen type IV alpha 2 chain)
- COL4A3 (collagen type IV alpha 3 chain)
- COL4A4 (collagen type IV alpha 4 chain)
- COL4A5 (collagen type IV alpha 5 chain)
- COL4A6 (collagen type IV alpha 6 chain)
- COL5A1 (collagen type V alpha 1 chain)
- COL5A2 (collagen type V alpha 2 chain)
- ELN (elastin)
- LAMC1 (laminin subunit gamma 1)
- PXDN (peroxidasin)

Genes annotated directly: enables, IBA (24):
- THBS4 (thrombospondin 4)
- A0A8V0Z4D6
- FBLN2 (fibulin 2)
- LOC121110182 (protein eyes shut homolog)
- MUC5AC (mucin 5AC, oligomeric mucus/gel-forming)
- FBN2 (fibrillin 2)
- THBS2 (thrombospondin 2)
- A0A8V1A3Y0
- A0A8V0ZPQ0
- OVOB (ovomucin subunit beta)
- VWF (von Willebrand factor)
- LAMA3 (laminin subunit alpha 3)
- OTOG (otogelin)
- A0A8V0ZRJ7
- LAMA5 (laminin subunit alpha 5)
- OVOA (ovomucin subunit alpha)
- LAMA4 (laminin subunit alpha 4)
- OTOGL (otogelin-like)
- FBLN5 (fibulin 5)
- LOC100857892 (alpha-tectorin-like)
- A0A8V0Z362
- SSPO (SCO-spondin)
- LAMA2 (laminin subunit alpha 2)
- THBS1 (thrombospondin 1)

Complexes and other annotated entities (2):
- Collagen type I trimer: enables, NAS PMID:29853175
- Collagen type II trimer: enables, EXP PMID:26059120

Further genes annotated to more specific terms (27):
ZP3, A0A8V0ZQJ6, COL22A1, COL15A1, A0A8V0ZJ05, A0A8V0ZAN4, ZP3L2, COL9A1, COL10A1, COL9A3, COL19A1, COL8A1, COL28A1, LOC101748153, COL6A1, COL17A1, ZP1, EMID1, COL18A1, COL16A1, COL9A2, ZP2, COL7A1, HAPLN4, LOC416696,
LAMB2, COL26A1
